regulation of ascospore formation
Aspergillus nidulans FGSC A4, Gene Ontology annotations

Any process that modulates the frequency, rate or extent of ascospore formation. An example of this process is found in Saccharomyces cerevisiae.

Identifier: GO:0034307
Parent terms: is a regulation of cell cycle process; is a regulation of sexual sporulation resulting in formation of a cellular spore; is a regulation of cell development
Regulates: regulates ascospore formation
Child terms with annotated genes: positive regulation of ascospore formation (3)
Aspect: biological process
Evidence codes: IMP mutant phenotype

Genes annotated directly (1):
- ANIA_00988 (protein lkh1): acts upstream of or within, IMP PMID:23516554

Further genes annotated to more specific terms (3):
ANIA_01661, mpkB, laeA
